Organism: Homo sapiens
Source: miEAA, miRPathDB Reactome mature

microRNAs (8):
- hsa-miR-106b-5p
- hsa-miR-146a-5p
- hsa-miR-21-5p
- hsa-miR-2392
- hsa-miR-302a-5p
- hsa-miR-3152-5p
- hsa-miR-34a-5p
- hsa-miR-483-3p

microRNA set: RIPK1-mediated regulated necrosis
